Set: HELLS
Species: Homo sapiens
Database: Enrichr library BioPlex 2017
Set type: proteins that physically interact with the named protein or belong to its complex
Resource: http://bioplex.hms.harvard.edu/

Genes (13):
C3AR1, CD79B, F9, LAMP2, LYPD3, PDGFRB, PVR, RCBTB2, SLC39A9, TMEM150A, TMEM171, USP47, WDR76
